Gene list: PC(20:4(5Z,8Z,11Z,14Z)/18:3(9Z,12Z,15Z))
Species: Homo sapiens
Database: Harmonizome dataset HMDB Metabolites of Enzymes
Link: http://www.hmdb.ca/metabolites/HMDB08436
Set type: metabolite
Association: protein-metabolite associations by manual literature curation
Measurement: association by literature curation

Genes (77):
ABCB4 APOA5 ARFGAP1 ATP10A ATP10B ATP10D ATP11A ATP11B ATP11C ATP8A1 ATP8A2 ATP8B1 ATP8B2 ATP8B3 ATP8B4 ATP9A BDH1 CEPT1 CHKA CHPT1 CLC LCAT LPCAT1 LPCAT2 LPCAT3
LRAT LYPLA1 LYPLA2 MOGAT2 PCTP PCYT1A PCYT1B PEBP1 PEBP4 PEMT PITPNA PITPNB PITPNM1 PITPNM2 PITPNM3 PLA2G10 PLA2G12A PLA2G12B PLA2G15 PLA2G1B PLA2G2A PLA2G2C PLA2G2D PLA2G2E PLA2G2F
PLA2G3 PLA2G4A PLA2G4B PLA2G4C PLA2G4D PLA2G4E PLA2G4F PLA2G5 PLA2G6 PLB1 PLCD3 PLD1 PLD2 PLD3 PLD4 PLD6 PLSCR1 PLSCR2 PLSCR3 PLSCR4 PLSCR5 PLTP PNPLA6 PTDSS1 SCGB1A1
SGMS1 SGMS2
